phospholipase A2 inhibitor activity
Bos taurus, Gene Ontology annotations

Binds to and stops, prevents or reduces the activity of phospholipase A2.

Identifier: GO:0019834
Parent terms: is a phospholipase inhibitor activity
Aspect: molecular function
Evidence codes: IEA electronic annotation

Genes annotated directly (1):
- ANXA1 (annexin A1): enables, IEA
